Disease: Decreased serum insulin-like growth factor 1
Species: Homo sapiens
Database: DisGeNET, all sources
UMLS: C4072897
Class: Finding

Score 0.1 to 0.3 (9):
- GHR (growth hormone receptor)
- GHSR (growth hormone secretagogue receptor)
- IGFALS (insulin like growth factor binding protein acid labile subunit)
- NFKB2 (nuclear factor kappa B subunit 2)
- SMPD1 (sphingomyelin phosphodiesterase 1)
- STAT5B (signal transducer and activator of transcription 5B)
- RBM28 (RNA binding motif protein 28)
- MCTP2 (multiple C2 and transmembrane domain containing 2)
- DCAF17 (DDB1 and CUL4 associated factor 17)
